Relations of Homo sapiens RHEBL1 in curated interaction databases, through Pathway Commons

RHEBL1 interacts with ACVR1 (BIND/HPRD) [PMID 15761153]; AKT1 (HPRD) [PMID 16098514]; APPL1 (IntAct/BioGRID) [PMID 25416956]; ATXN1 (IntAct) [PMID 32814053]; BMPR1B (BIND/HPRD) [PMID 15761153]; EIF4EBP1 (HPRD) [PMID 16098514]; FHL3 (IntAct/BioGRID) [PMID 21516116, 25416956]; MTOR (IntAct/BioGRID/HPRD) [PMID 16098514]; PRKAB2 (IntAct/BioGRID) [PMID 24722188, 25416956, 32296183]; SMAD1 (BIND/HPRD) [PMID 15761153]; SMAD2 (BIND/HPRD) [PMID 15761153]; SMAD4 (BIND/HPRD) [PMID 15761153]; SPRED1 (IntAct) [PMID 32814053]; TGFBR1 (BIND/HPRD) [PMID 15761153]; TRAF2 (IntAct/BioGRID) [PMID 20368287]; TXNL4A (IntAct/BioGRID/HPRD) [PMID 16189514, 20368287]; UCHL1 (IntAct) [PMID 32814053].